microRNA set: RP11-539L10.3
Species: Homo sapiens
Database: miEAA, NPInter mature

microRNAs (4):
- hsa-miR-1271-3p
- hsa-miR-152-3p
- hsa-miR-199a-5p
- hsa-miR-199b-5p
